Organism: Drosophila melanogaster
Source: FlyEnrichr library GO Biological Process GeneRIF Predicted zscore
Set type: genes predicted for the term from their co-expression with genes already linked to it

Genes (9):
Lam, Ino80, Wnt5, Magi, Cap-D2, pzg, Chro, Src42A, Tollo

Gene list: positive regulation of cell death (GO:0010942)
